Organism: Homo sapiens
Source: singleCellBase
Tissue: Ependymoma

Markers, PMID 32663469 (3):
- CD8A (CD8 subunit alpha)
- CD3E (CD3 epsilon subunit of T-cell receptor complex)
- CD4 (CD4 molecule)

Cell type: T cells, Ependymoma
Papers: Single-Cell RNA-Seq Reveals Cellular Hierarchies and Impaired Developmental Trajectories in Pediatric Ependymoma
